Hypoornithinemia
Homo sapiens, Human Phenotype Ontology gene annotations

The concentration of ornithine in the blood circulation is below the lower limit of normal.

Identifier: HP:0500163
Synonyms: Decreased blood ornithine concentrations; Decreased ornithine concentration; Decreased ornithine level; Decreased ornithine level in blood; Low blood ornithine levels; Reduced ornithine concentration
Parent terms: is a Abnormal circulating ornithine concentration

Genes with this phenotype in their diseases (3):
- AASS (aminoadipate-semialdehyde synthase): Hyperlysinemia (ORPHA:2203, frequent); hyperlysinemia (OMIM:238700, 2/2)
- ALDH18A1 (aldehyde dehydrogenase 18 family member A1): ALDH18A1-related de Barsy syndrome (OMIM:219150, 2/6)
- CA5A (carbonic anhydrase 5A): hyperammonemic encephalopathy due to carbonic anhydrase VA deficiency (OMIM:615751, 1/4)
